ellipticine
Homo sapiens, Harmonizome dataset CTD Gene-Chemical Interactions

A organic heterotetracyclic compound that is pyrido[4,3-b]carbazole carrying two methyl substituents at positions 5 and 11. (Chemical Entities of Biological Interest Ontology, CHEBI_4776)

Link: http://ctdbase.org/detail.go?type=chem&acc=C034192
Set type: chemical
Association: gene-chemical associations by manual literature curation
Measurement: association by literature curation

Genes (27):
CCNB1, CDKN1B, TOP2B, AHR, CASP9, BAX, MAPK1, CASP8, BCL2, CYP3A4, CYP2C9, CYP1B1, POR, CDK1, CYP1A1, PARP1, CYP2D6, XIAP, CYP2E1, MAPK3, BID, CYP2C19, CDC25C, CASP7, CCND1,
CYP1A2, CASP3
